Set: Genetic Diseases, Inborn
Species: Homo sapiens
Database: Harmonizome dataset HuGE Navigator Gene-Phenotype Associations
Set type: phenotype
Association: gene-phenotype associations by automated GWAS curation
Measurement: genetic association by text-mining

Genes (88):
MYP11 MRAP LPA F7 SLCO1B1 EFNB1 MT-TV JAK2 CACNA1C TAC3 BLM EPHA2 SMPD1 GBA1 TAS2R38 GJB2 PRCP CFTR MC2R CAPN10 IRF6 MYP2 EDNRA FGF8 FANCC
HLA-C TACR3 KISS1R FGFR1 IL1RN HLA-B TBXAS1 EGFR LAMA1 GNRHR ELP1 NPR3 LRP2 FAM20C MT-TL2 F5 GJB6 ASPA ANOS1 F9 MUC5B SELE BRCA1 TNF LTA
EFNA4 TSBP1 PROKR2 MT-TL1 NOS2 EGF HDC HLA-DRB1 TP53 DLK1 LMX1B TWIST1 MCOLN1 SCN5A PROK2 FGFR3 CHD7 ERCC8 APOE PRDM9 CYP19A1 MT-TK ICAM1 HLA-DQB1 TNNI3
NGFR F2 NRG1 NKX2-5 IL12RB2 NAT2 NKX2-1 PDGFD TNFSF14 ACE TNFRSF1B HLA-A SERPINA1
